Jacksonian Seizure
Homo sapiens, Harmonizome dataset DisGeNET Gene-Disease Associations

Link: https://www.disgenet.org/browser/0/1/0/C0022333
Set type: disease
Association: gene-disease associations curated from genetic association studies
Measurement: genetic association by data aggregation from genome-wide association and other genetic association studies

Genes (102):
RBFOX1, GRIK1, FOXG1, ADRA1B, ALPL, GAD2, CRH, MT3, IMPA1, TSC2, CNNM2, SOD2, FGF2, AGT, GHRL, CHRNA3, PIGM, OPRM1, SLC2A1, TCF4, MIB1, NRP2, GNB3, POLG, SLC12A5,
SSTR2, KCNQ2, PDYN, NOS2, SLC6A2, SLC1A1, MPDZ, TBCD, SST, NGF, HCN1, KCNA2, ACHE, PVALB, CHAT, SIGMAR1, MECP2, PNKP, FOS, CDKL5, OXT, SLC8A1, LEP, CHRNB4, ABAT,
KCNJ11, PRKCD, DRD1, ADORA2A, SLC8A3, ALAD, CHRM1, NGFR, SYN2, ATP7A, ACAT1, CYP11A1, IDH2, PLPPR1, IFNB1, CCK, IL6, INS, FAAH, BCHE, HTR1A, CAT, REST, ABCC2, POMC,
IL1B, BDNF, SLC30A1, ADCYAP1, NOS1, NPY, CHRNA4, CNR1, PTGS2, HTR1B, TRH, TSC1, APOE, LETM1, GABRA5, CHRNA5, CHRNA7, CLU, OPRK1, APEX1, ABCB1, GAMT, DRD3, SLC17A7, SLC6A1,
PAM, DRD2
